Compounds and their targets, Probes & Drugs
Organism: Homo sapiens

DAPITANT: TACR1 (antagonist; biochemical pActivity 4.89)
spantide II: TACR1 (antagonist; biochemical pActivity 5.5)
TRADIPITANT: TACR1 (antagonist; biochemical pActivity 7.0; drug target)
DNK333: TACR1 (antagonist; biochemical pActivity 8.35; drug target); TACR2 (biochemical pActivity 8.02; cellular pActivity 8.26)
L-703,606: TACR1 (antagonist; biochemical pActivity 8.4; cellular pActivity 8.2)
SCH 206272: TACR1 (antagonist; biochemical pActivity 8.6; cellular pActivity 8.89); TACR2 (antagonist; biochemical pActivity 9.4; cellular pActivity 9.4); TACR3 (antagonist; biochemical pActivity 9.5; cellular pActivity 9.52)
fosaprepitant: TACR1 (antagonist; biochemical pActivity 8.92; drug target)
nolpitantium: TACR1 (antagonist; biochemical pActivity 8.95)
NETUPITANT: TACR1 (antagonist; biochemical pActivity 9.02; cellular pActivity 9.02; drug target)
BEFETUPITANT: TACR1 (antagonist; biochemical pActivity 9.0; cellular pActivity 9.0)
rolapitant: TACR1 (antagonist; biochemical pActivity 9.18; drug target)
imnopitant: TACR1 (antagonist; biochemical pActivity 9.24; cellular pActivity 9.24)
R116031: TACR1 (antagonist; biochemical pActivity 9.35)
TAK-637: TACR1 (antagonist; biochemical pActivity 9.35; cellular pActivity 8.52)
VESTIPITANT: TACR1 (antagonist; biochemical pActivity 9.37; cellular pActivity 9.65; drug target)
CP 99994: TACR1 (antagonist; biochemical pActivity 9.5; cellular pActivity 9.31)
L760735: TACR1 (antagonist; biochemical pActivity 9.72)
EZLOPITANT: TACR1 (antagonist; biochemical pActivity 9.7; drug target); CYP2D6 (biochemical pActivity 6.38)
MAROPITANT: TACR1 (antagonist; drug target)
FIGOPITANT: TACR1 (antagonist; drug target)
FOSNETUPITANT: TACR1 (antagonist; drug target)
ELINZANETANT: TACR1 (antagonist; drug target); TACR3 (antagonist)
L-741671: TACR1 (biochemical pActivity 10.0; cellular pActivity 10.3)
SPERGUALIN: TACR1 (biochemical pActivity 10.1)
GR 203040: TACR1 (biochemical pActivity 10.4; cellular pActivity 10.3)
H-Tyr(OMe)-Phe(2-Me)-NH2: TACR1 (biochemical pActivity 5.0)
H-Tyr-Pro-Phe-Ala-NH2: TACR1 (biochemical pActivity 5.84); OPRM1 (biochemical pActivity 7.07)
(L)-Phe-(D)-Phe-NH2: TACR1 (biochemical pActivity 6.27)
SAREDUTANT: TACR1 (biochemical pActivity 6.34); TACR3 (biochemical pActivity 6.15); TACR2 (biochemical pActivity 9.4; cellular pActivity 8.76)
WIN-64821: TACR1 (biochemical pActivity 6.64)
FK-224: TACR1 (biochemical pActivity 6.67); TACR2 (biochemical pActivity 6.36); TACR3 (biochemical pActivity 5.45)
(D)-Phe-(L)-Phe-NH2: TACR1 (biochemical pActivity 6.76)
PD181278: TACR1 (biochemical pActivity 6.8)
QWF: TACR1 (biochemical pActivity 7.05); MRGPRA1 (cellular pActivity 5.54)
PD180671: TACR1 (biochemical pActivity 7.07)
(D)-Phe-(D)-Phe-NH2: TACR1 (biochemical pActivity 7.19)
L-708568: TACR1 (biochemical pActivity 7.22; cellular pActivity 7.17)
PD083938: TACR1 (biochemical pActivity 7.34); TACR3 (biochemical pActivity 5.0)
H-Tyr-Pro-Phe-Phe-OH: TACR1 (biochemical pActivity 7.52)
PD081542: TACR1 (biochemical pActivity 7.66); TACR3 (biochemical pActivity 5.48); TACR2 (biochemical pActivity 5.35)
